Organism: Homo sapiens
Source: HGNC gene groups

Members (2):
- MTNR1B (melatonin receptor 1B)
- MTNR1A (melatonin receptor 1A)

Gene group: Melatonin receptors (MTNR)
A melatonin receptor is a G protein-coupled receptor (GPCR) which binds melatonin.  Three types of melatonin receptor have been cloned. The MT 1 (or Mel 1A or MTNR1A) and MT 2 (or Mel 1B or MTNR1B) receptor subtypes are present in humans and other mammals, while an additional melatonin receptor subtype MT 3 (or Mel 1C or MTNR1C) has been identified in amphibia and birds.
Identifier: HGNC group 209
Parent terms: subgroup of G protein-coupled receptors, Class A rhodopsin-like
